C syndrome ORPHA:1308
Homo sapiens, Enrichr library Orphanet Augmented 2021

Set type: genes associated with a disease
Resource: http://www.orphadata.org/

Genes (101):
ACAP1, ARHGAP30, ARHGAP9, BIN2, C16orf54, CCR4, CD2, CD244, CD247, CD28, CD3D, CD3E, CD3G, CD40LG, CD48, CD5, CD52, CD6, CD69, CD96, CLEC2D, CST7, CTSW, CXorf65, CYTIP,
FASLG, GBP5, GIMAP7, GMFG, GNLY, GPR171, GPR174, GPR65, GRAP2, GVINP1, GZMA, GZMB, GZMH, GZMK, ICOS, IKZF3, IL12RB1, IL16, IL18RAP, IL2RB, IL2RG, ITGAL, ITK, JAML, KLRB1,
KLRK1, LAX1, LCK, LCP2, LTB, LY9, NCR3, NKG7, NLRC3, P2RY10, PRF1, PTPRC, PTPRCAP, PYHIN1, RHOH, S1PR4, SASH3, SCML4, SELL, SEPTIN1, SH2D1A, SIRPG, SKAP1, SLA2, SLAMF1,
SLAMF6, SNX20, TAGAP, TBX21, THEMIS, TIGIT, TNFSF8, TRAC, TRAF3IP3, TRAT1, TRAV14DV4, TRAV17, TRAV4, TRBC1, TRBC2, TRBV19, TRBV2, TRBV27, TRDC, TRGC2, TRGV10, TRGV2, TXK, UBASH3A, ZAP70,
ZNF831
